intracellular protein transmembrane transport
Gallus gallus, Gene Ontology annotations

The directed movement of proteins in a cell, from one side of a membrane to another by means of some agent such as a transporter or pore.

Identifier: GO:0065002
Synonyms: intracellular membrane translocation of a protein; intracellular protein membrane transport; intracellular protein transport across a membrane
Parent terms: is a intracellular protein transport; is a protein transmembrane transport
Child terms with annotated genes: SRP-dependent cotranslational protein targeting to membrane, translocation (4); protein import into peroxisome matrix, translocation (5); post-translational protein targeting to membrane, translocation (5); protein transmembrane import into intracellular organelle (29)
Aspect: biological process
Evidence codes: IBA biological aspect of ancestor; IEA electronic annotation

Genes annotated directly (1):
- C2CD5 (C2 calcium dependent domain containing 5): involved in, IBA; IEA

Further genes annotated to more specific terms (36):
- SEC61A1 (Sec61 translocon alpha 1 subunit)
- PEX13 (peroxisomal biogenesis factor 13)
- SEC62 (SEC62 homolog, preprotein translocation factor)
- TIMM44 (translocase of inner mitochondrial membrane 44)
- SRP54 (signal recognition particle 54)
- SEC63 (SEC63 homolog, protein translocation regulator)
- TOMM7 (translocase of outer mitochondrial membrane 7)
- LOC121108872 (mitochondrial import receptor subunit TOM40 homolog)
- LONP2 (lon peptidase 2, peroxisomal)
- DNAJC15 (DnaJ heat shock protein family (Hsp40) member C15)
- HSPA5 (heat shock 70kDa protein 5 (glucose-regulated protein, 78kDa))
- PEX7 (peroxisomal biogenesis factor 7)
- SEC61A2 (Sec61 translocon alpha 2 subunit)
- TOMM70 (translocase of outer mitochondrial membrane 70)
- TRAM1L1 (translocation associated membrane protein 1-like 1)
- SAMM50 (SAMM50 sorting and assembly machinery component)
- DNLZ (DNL-type zinc finger)
- PEX1 (peroxisomal biogenesis factor 1)
- TOMM22 (translocase of outer mitochondrial membrane 22)
- A0A8V0YYD2
- PEX5L (peroxisomal biogenesis factor 5 like)
- PEX12 (peroxisomal biogenesis factor 12)
- TIMM23 (translocase of inner mitochondrial membrane 23)
- TIMM17B (translocase of inner mitochondrial membrane 17B)
- GRPEL2 (GrpE like 2, mitochondrial)
- TOMM20 (translocase of outer mitochondrial membrane 20)
- HSPA4 (heat shock protein family A (Hsp70) member 4)
- PEX14 (peroxisomal biogenesis factor 14)
- TIMM21 (translocase of inner mitochondrial membrane 21)
- PEX26 (peroxisomal biogenesis factor 26)
- PEX6 (peroxisomal biogenesis factor 6)
- ROMO1 (reactive oxygen species modulator 1)
- PEX5 (peroxisomal biogenesis factor 5)
- TOMM40L (translocase of outer mitochondrial membrane 40 like)
- PEX2 (peroxisomal biogenesis factor 2)
- PEX10 (peroxisomal biogenesis factor 10)
